Organism: Homo sapiens
Source: Enrichr library Rummagene transcription factors
Set type: gene sets mined from supplementary tables of open-access papers
Resource: https://rummagene.com/

Genes (34):
APOL1, APOL2, APOL3, APOL4, BCL2A1, CAPG, CCR6, CD101, CD40LG, CDKN2C, CST7, CXCR5, DTX3L, EMP1, EPSTI1, FAS, GIMAP5, GLRX, GPR174, GZMB, GZMH, IFIT2, IL1R1, IL23R, IRF9,
KLF2, LBH, MAPRE2, RSAD2, RTP4, SESN1, SPSB1, TNF, TSPAN32

Gene list: PMC4924651-oncotarget-07-13416-s009.xlsx-Stat3-Maf-Batf-Irf4-Genes Predicted To Be Bound By MAF MAF
Study: PMC4924651
